# Cushing`s Syndrome

Organism: Homo sapiens
Source: Enrichr library GeDiPNet 2023
Set type: genes associated with a disease
Resource: http://gedipnet.bicnirrh.res.in/

Genes (9):
- ARMC5 (armadillo repeat containing 5)
- CDH23 (cadherin related 23)
- CRH (corticotropin releasing hormone)
- GCGR (glucagon receptor)
- GNAS (GNAS complex locus)
- POMC (proopiomelanocortin)
- PRKACB (protein kinase cAMP-activated catalytic subunit beta)
- PRKAR1A (protein kinase cAMP-dependent type I regulatory subunit alpha)
- USP8 (ubiquitin specific peptidase 8)
